Organism: Homo sapiens
Source: ChEA3 tissue library, cervix
Content: genes co-expressed with the factor in samples of this tissue

Co-expressed genes (300):
PRICKLE1, SALL2, AC090774.2, TP53TG3, CYP4F22, KCNJ4, TSPAN33, CXXC4, ATP6V0E2, RP11-344E13.1, SMO, RP11-146E13.5, ERICH2, HOXB2, HOXB4, ENHO, MOCS1, TTC3P1, MFAP3L, MLIP, AC027612.6, SNRPCP3, RP11-611L7.2, TP53TG3D, RGS5,
UNC119B, ERICH3, TNNI3K, MAPK8IP1, TBC1D14, SELENON, SLC22A31, TET1, CH17-13I23.3, AC244489.1, FAM90A26, ZFP90, LRRC4B, CPSF1P1, SPDYE12, NRG2, FAM184A, NPIPA8, ZNF32, NOS2, KCNQ2, TPBGL, BRWD1P2, RAB6C-AS1, ERICH6,
ZCCHC18, VASH1, ETNK2, RHOXF1P1, LRRC8B, THBS4, ASXL3, RP11-204M4.2, ISL1, RP11-248C1.3, SMIM10L2A, SSPN, RP11-89K11.1, PRKG1, ZNF512, RAI2, UGT2B7, CFAP47, FXYD6, YTHDF3, TMEM191A, ZCCHC12, PTCHD3P1, TRIL, ABCB4,
DDIT4L, TPTE2P1, NEFL, NKD1, CA7, ADGRF5, BBOF1, LDB2, AC093724.2, ERLEC1P1, TMEM191B, CYP4F25P, TDH, IGSF22, TEX21P, RP11-553K23.2, RP11-266K4.1, IQUB, RP11-478C6.2, RP11-453E17.3, RP11-566K19.5, ZNF256, CLVS2, REP15, DUXAP8,
CCL27, LMOD1, ARHGEF25, PRICKLE2, SBSN, SLC1A7, RPSAP41, GDF7, FAM90A1, GLUD2, FERD3L, SMAD1, CILP, AC010547.9, RP11-903H12.5, HSD3BP5, RPL23AP49, RP11-1277A3.2, CD27, FIGNL2, AC092835.2, CNTFR, ZNF423, ADH1A, CCDC181,
GALNT11, MTURN, ARSL, RIMBP2, SCAMP1, UBE2Q2P16, RP13-726E6.2, FAM90A2P, RP11-611O2.3, FABP5P7, FOXD3, LGR5, PODN, CLSTN2, RP13-33H18.1, RNASE4, TMEM26, CA3, RP11-81A22.5, RP11-301M17.1, ENO4, PRAC2, PABPC5, DPYS, TBC1D26,
RP11-475I24.9, DEFB109D, ANKRD20A17P, WEE2, DES, TRIM26BP, RASA4DP, SMIM10L2B, RP11-748H22.1, RP11-182J1.14, IQSEC3, AC010731.4, EVX1, GUCY2C, LINC02881, DIRC3, RP11-848P1.9, TEX26, RP11-262H14.11, FAM187B2P, RP11-690I21.3, RFLNA, OR2C3, MIPEPP3, ACSM1,
CTD-2666L21.1, CSNK2A3, RP11-369J21.13, ATE1OSP, RP11-211N8.3, NTF3, RP11-795F19.5, NBEAP3, AC007389.1, RP11-1223D19.2, SCN3A, SPTLC1P1, TRPC5OS, NUS1P2, SSPOP, ACSM5, GS1-259H13.13, ZNF137P, AC213203.1, ADAMTS19, DSG1, CSNK1G1, GCSHP3, RP11-73B2.6, H3-7,
RP11-522B15.6, RP6-24A23.6, WFIKKN2, FER1L6, DEFB109A, RP11-454P7.3, RP11-74M13.5, AP002884.2, ADH1C, XKR7, STAB2, LINC03124, OR7E101P, TPTE2, PLAC9, GPAA1P1, UBE2Q2P6, RFPL1, AC090958.5, RP11-844P9.2, AC055876.1, RP11-123K3.4, SEC16B, PGBD4P3, HMGN2P15,
LCE3D, MUC3A, NRXN1, FAM90A24, KRTDAP, CDX1, OR5BA1P, TSSK1B, CSPG4P5, ULK4P3, GXYLT1P4, SMURF2P1, KIF28P, RP11-307N16.6, LA16C-306E5.2, ZNF705A, ZNF729, MTTP, SYT14P1, SAA1, INHCAP, RP11-141C7.2, TMC3, RP11-119J18.1, RP11-113C12.4,
BTNL10P, IDSP1, RP1-131F15.2, CDR1, CFAP99, NXF4, TSPEAR, OR10AB1P, GRM5, LINC02572, OR2A1, UGT2A3, RAB44, ACR, H3P4, SAA2-SAA4, KRTAP5-2, LA16C-60H5.7, RP11-206L10.8, BMS1P21, MUCL3, AC018804.6, RTL1, CLDN34, OR52V1P,
LAMP5, CTB-16J4.1, MYCN, RP11-15B24.3, AC108938.5, DEFB109B, AC096579.13, FAM91A3P, FAM238A, AC007875.2, CAPN3, RP11-119D9.4, TRBV27, ZNF727, MGAM2, PKHD1L1, SERGEF, PGAM2, RP11-100G15.10, RP11-885B4.2, RP11-65B7.2, MUC22, CADM3, RSU1P3, TPTE2P5

Transcription factor: ZNF608 (zinc finger protein 608)
